Organism: Homo sapiens
Source: ChEA3 tissue library, adipose
Content: genes co-expressed with the factor in samples of this tissue

Co-expressed genes (300):
ZNF708, BDP1, PHF3, ZNF91, THAP6, USF3, ZNF141, EYS, PCM1, ZNF714, ZNF587, MLH3, GOLGB1, CPLANE1, ZNF549, ZNF347, TRIP11, HELZ, ZNF264, ZNF292, TUT4, SLC60A2, SHPRH, BAZ2B, TTC21B,
ZNF626, ZNF585B, ZNF280D, SCAI, ALG11, MCPH1, AK9, ZNF780B, ZNF660, NPAT, ZNF595, VPS13B, TYW5, ZNF493, ALMS1, MBD5, ZNF675, CNOT4, ZNF81, ZNF486, FBXL20, MIA3, GIGYF2, ASH1L, KMT2A,
ZNF814, SPEF2, MTPAP, ZNF431, MPHOSPH9, TPR, MAP3K13, DPY19L2P2, CEP350, MPV17L, GPATCH2L, ZNF605, AKAP9, MCM9, ZNF470, TOGARAM1, LRIG2, TCEANC2, BPTF, RSF1, KIAA0586, ZNF611, ABI2, SMAD2, KAT6B,
PCDHB13, STK3, UTRN, SYNRG, AAK1, CCDC30, QSER1, ZNF782, ANKRD36B, DENND2C, NRDE2, ZNF773, DDHD1, ZNF208, ZNF674, RP11-274B21.1, AGO3, GAB1, ZNF667, SLFN12L, CLASP2, SEC24B, CAPS2, ZNF623, BRD10,
PUS7L, ZNF808, ZNF555, CCDC171, ZNF283, KANSL1L, ERCC6L2, NOPCHAP1, TET1, ZNF791, ZNF407, POTEC, BOD1L1, XRN1, RPAP2, PPIP5K2, ZNF713, KDM5A, MED13, ANKRD26, PLEKHM3, NSD3, UBN2, SPG11, ZNF225,
ZNF665, KMT2C, ZNF606, PEAK1, ATP10B, SCAPER, EFHC1, TCAF2, PLEKHA5, PHC3, ARHGEF9, CLASP1, ZC3H14, ZNF562, POLK, ZNF670-ZNF695, CHD6, NIN, CYP20A1, NF1, ZSCAN30, CCDC90B, DICER1, CHD9, BTBD7,
KCNV1, ABCC9, SFT2D2, ANKRD36BP2, SPINK9, ZNF429, SPDYE16, TSEN2, PCBD2, GOLGA8R, CDC42BPA, ZNF41, PRDM5, ZNF471, ZBTB37, NBPF9, MTAP, MTRFR, ZNF134, ZNF587B, ELK4, XRCC2, ATF7IP, PHF20L1, ZNF236,
NIPBL, TRAF6, ZNF440, MDM4, ZNF480, INTU, RP11-124L9.2, EPC1, ODF2L, MYCBP2, AKAP11, PDE6A, FBXL2, C12orf60, QTRT2, AVL9, CBX5, CTD-2554C21.2, DLEU1, ACSM2B, KIAA2012, WHAMMP3, ZNF765, CYB5R5, PRDM2,
GALR1, RDH16, CCDC122, WDPCP, TMED8, CCSER2, CTD-2245F17.3, GADL1, BRWD3, ZNF519, DZIP3, GLB1L3, C4BPB, TEX9, HOOK3, MLLT10, AC008072.1, NHSL2, GOLGA4, REST, DIAPH2, ATAD2B, ACSM2A, ZFP14, PGM5P2,
SBNO1, TBC1D32, EPPIN, SRFBP1, PIK3C2A, TPH2, BRWD1, PCDHGA8, BRAF, DMXL1, APC, LRRC37A4P, FAM227A, ZDBF2, ZNF543, DNAL1, SRD5A1, CFAP251, AKR1B15, SBF2, SETX, ZFHX4, RBM28, REL, PATE4,
ANKRD20A19P, RP11-162G10.1, MYLK3, ZNF776, TRPM7, LATS1, CENPC, ZNF790, CYB5R4, CYP3A5, FAM117B, APLF, GABPB2, MAK, RP11-386I23.1, KCNB1, CRYBG3, ERC1, SLC30A4, MAML2, VPS13A, ASXL2, BLTP1, KIAA1328, ICE1,
SOX5, ZNF451, FRK, HTN1, CFLAR, ZKSCAN3, POTEI, ZMYM4, TRMT10B, FAM228B, ZSCAN25, XPNPEP3, RP11-9J18.1, LRRC57, CDK12, PAXIP1, NEDD4, ASB3, MIPOL1, KMT2E, INO80D, AC090094.1, HSD17B2, ZNF417, FMO5

Transcription factor: ZNF737 (zinc finger protein 737)
